# cellular response to amine stimulus

Organism: Homo sapiens
Source: Gene Ontology annotations
Aspect: biological process
Evidence codes: IEA electronic annotation

Any process that results in a change in state or activity of a cell (in terms of movement, secretion, enzyme production, gene expression, etc.) as a result of an amine stimulus. An amine is a compound formally derived from ammonia by replacing one, two or three hydrogen atoms by hydrocarbyl groups.

Genes annotated directly (3):
- ASS1 (argininosuccinate synthase 1): involved in, IEA
- GRIA1 (glutamate ionotropic receptor AMPA type subunit 1): involved in, IEA
- UROS (uroporphyrinogen III synthase): involved in, IEA

Identifier: GO:0071418
Parent terms: is a response to amine; is a cellular response to nitrogen compound
